Relations of Homo sapiens VILL in curated interaction databases, through Pathway Commons

VILL interacts with ASAP2 (IntAct) [PMID 25416956]; EIF3J (IntAct/BioGRID) [PMID 30021884]; HSPA6 (IntAct/BioGRID) [PMID 28514442]; HSPA8 (IntAct/BioGRID) [PMID 28514442]; LITAF (IntAct) [PMID 32814053]; MAPT (IntAct) [PMID 32814053]; OPTN (IntAct) [PMID 32814053]; PRNP (BioGRID) [PMID 36543142]; TBC1D14 (BioGRID) [PMID 33961781]; TIMM13 (IntAct/BioGRID) [PMID 28514442]; ZNF418 (BioGRID) [PMID 33961781].